Phenotype: alary cell
Species: Drosophila melanogaster
Database: FlyBase phenotype annotations (phenotypic class, or the anatomical structure affected)
Description: Twist (FBgn0003900) expressing cell associated with the alary muscles in late stage embryos (present by late stage 15, early stage 16).
Identifier: FBbt:00001672
Parent terms: is a somatic cell; part of larval circulatory system

Genes whose perturbation gives this phenotype (1):
- Hand (hand): Hand<ko> PMID:16467358
